Organism: Homo sapiens
Source: DisGeNET, all sources
Class: Disease or Syndrome

Score below 0.1, mostly text-mined (43):
- NLRP1 (NLR family pyrin domain containing 1)
- PTPN22 (protein tyrosine phosphatase non-receptor type 22)
- CTLA4 (cytotoxic T-lymphocyte associated protein 4)
- TNF (tumor necrosis factor)
- XBP1 (X-box binding protein 1)
- CAT (catalase)
- COMT (catechol-O-methyltransferase)
- HLA-DQA1 (major histocompatibility complex, class II, DQ alpha 1)
- VDR (vitamin D receptor)
- AIRE (autoimmune regulator)
- RERE (arginine-glutamic acid dipeptide repeats)
- CCR6 (C-C motif chemokine receptor 6)
- CRP (C-reactive protein)
- ACE (angiotensin I converting enzyme)
- GSTM1 (glutathione S-transferase mu 1)
- GSTT1 (glutathione S-transferase theta 1)
- GZMB (granzyme B)
- HLA-A (major histocompatibility complex, class I, A)
- HLA-DQB1 (major histocompatibility complex, class II, DQ beta 1)
- ICAM1 (intercellular adhesion molecule 1)
- IFNG (interferon gamma)
- IL2 (interleukin 2)
- IL6 (interleukin 6)
- IL17A (interleukin 17A)
- LGALS9 (galectin 9)
- MBL2 (mannose binding lectin 2)
- PTGS2 (prostaglandin-endoperoxide synthase 2)
- TH (tyrosine hydroxylase)
- TYR (tyrosinase)
- TSBP1 (testis expressed basic protein 1)
- IL17RA (interleukin 17 receptor A)
- QPCT (glutaminyl-peptide cyclotransferase)
- FOXD3 (forkhead box D3)
- FOXP1 (forkhead box P1)
- IL22 (interleukin 22)
- BTNL2 (butyrophilin like 2)
- MYG1 (MYG1 exonuclease)
- SMOC2 (SPARC related modular calcium binding 2)
- HAVCR2 (hepatitis A virus cellular receptor 2)
- TSLP (thymic stromal lymphopoietin)
- LRR1 (leucine rich repeat protein 1)
- PGP (phosphoglycolate phosphatase)
- AIS1

Disease: Generalized vitiligo
UMLS: C1304470
